Organism: Mus musculus
Source: Gene Ontology annotations
Aspect: biological process
Evidence codes: IBA biological aspect of ancestor

Genes annotated directly (2):
- Zcchc7 (zinc finger, CCHC domain containing 7): involved in, IBA
- Dis3 (DIS3 homolog, exosome endoribonuclease and 3'-5' exoribonuclease): involved in, IBA

GO term: nuclear mRNA surveillance of mRNA 3'-end processing
The set of processes involved in identifying and degrading mRNAs with incorrectly formed 3'-ends within the nucleus.
Identifier: GO:0071031
Synonyms: nuclear mRNA catabolic process of mRNA with aberrant 3'-ends; nuclear mRNA quality control of mRNAs with aberrant 3'-ends
Parent terms: is a nuclear mRNA surveillance
